microRNA set: circRNA-100338
Species: Homo sapiens
Database: miEAA, NPInter mature

microRNAs (1):
- hsa-miR-141-3p
